# Failure to Thrive

Organism: Mus musculus
Source: Rat Genome Database disease ontology annotations
Evidence codes: EXP inferred from experiment; ISO sequence orthology

A condition of substandard growth or diminished capacity to maintain normal function.

Genes annotated directly (382):
- Ankrd11 (ankyrin repeat domain 11): ISO from ClinVar PMID:25741868
- Echdc1: ISO from ClinVar PMID:25741868
- Cdk13: ISO from ClinVar PMID:25741868
- Rrm2b (ribonucleotide reductase M2 B (TP53 inducible)): ISO from ClinVar PMID:25741868
- Dhx9 (DExH-box helicase 9): ISO from ClinVar PMID:25741868
- Bptf: ISO from ClinVar PMID:28942966
- Osmr: ISO from ClinVar PMID:25741868
- Tgfbr2: ISO from ClinVar PMID:25741868
- mt-Tt (tRNA threonine, mitochondrial): ISO from ClinVar PMID:31965079
- Zswim6: ISO from ClinVar PMID:25741868
- mt-Co1: ISO from ClinVar PMID:15647368
- Lztr1: ISO from ClinVar PMID:24362817
- Tcf4: ISO from ClinVar PMID:16199547
- Gm24407: ISO from ClinVar PMID:25741868
- Rsph4a: ISO from ClinVar PMID:16199547
- Flna: ISO from ClinVar PMID:25741868
- Slc35a2: ISO from ClinVar PMID:25741868
- Bicra: ISO from ClinVar PMID:25741868
- Idua: ISO from ClinVar PMID:25741868
- Kcnb2: ISO from ClinVar PMID:25741868
- Scn2a: ISO from ClinVar PMID:12620097
- Zfp335: ISO from ClinVar PMID:25741868
- Morc2a: ISO from ClinVar PMID:25741868
- Slc26a4: ISO from ClinVar PMID:10700480
- Kcnq2: ISO from ClinVar PMID:25741868
- Col6a2 (collagen, type VI, alpha 2): ISO from ClinVar PMID:17886299
- Myo15a: ISO from ClinVar PMID:17546645
- Ndufaf8: ISO from ClinVar PMID:25741868
- Slc25a24 (solute carrier family 25 (mitochondrial carrier, phosphate carrier), member 24): ISO from ClinVar PMID:25741868
- Polg: ISO from ClinVar PMID:11555352
- Ube2a: ISO from ClinVar PMID:25741868
- Lama2 (laminin, alpha 2): ISO from ClinVar PMID:25741868
- Nthl1: ISO from ClinVar PMID:25741868
- Plekhg2: ISO from ClinVar PMID:25741868
- Ski: ISO from ClinVar PMID:19114989
- Ttn: ISO from ClinVar PMID:22335739
- Card11: ISO from ClinVar PMID:28492532
- Neb: ISO from ClinVar PMID:25741868
- Tbck: ISO from ClinVar PMID:25741868
- Rybp: ISO from ClinVar PMID:25741868
- Sugct: ISO from ClinVar PMID:18925613
- Hax1: ISO from ClinVar PMID:17187068
- Kcna1: ISO from ClinVar PMID:23349320
- Kynu: ISO from ClinVar PMID:25741868
- Ubr5: ISO from ClinVar PMID:25741868
- Capn15: ISO from ClinVar PMID:25741868
- Ctc1: ISO from ClinVar PMID:22899577
- Arfgef2: ISO from ClinVar PMID:25741868
- Antxr2: ISO from ClinVar PMID:12973667
- Necap1: ISO from ClinVar PMID:25741868
- Mc2r: ISO from ClinVar PMID:25741868
- Tmem208: ISO from ClinVar PMID:25741868
- Col1a1 (collagen, type I, alpha 1): ISO from ClinVar PMID:17078022
- Asxl3: ISO from ClinVar PMID:25741868
- Ube3b: ISO from ClinVar PMID:25741868
- Trpc5: ISO from ClinVar PMID:25741868
- Arid1b: ISO from ClinVar PMID:17576681
- Mpv17: ISO from ClinVar PMID:23714749
- Cdh1: ISO from ClinVar PMID:25741868
- Palb2: ISO from ClinVar PMID:25741868
- Phka2: ISO from ClinVar PMID:10330341
- Kcnv2: ISO from ClinVar PMID:17896311
- Afg3l2: ISO from ClinVar PMID:25741868
- Slc1a4: ISO from ClinVar PMID:25741868
- Traf7: ISO from ClinVar PMID:25741868
- Epcam: ISO from ClinVar PMID:23462293
- Ctsc: ISO from ClinVar PMID:28492532
- Sin3a: ISO from ClinVar PMID:25741868
- Ppp5c: ISO from ClinVar PMID:35361529
- Dpagt1 (dolichyl-phosphate N-acetylglucosaminephosphotransferase 1): ISO from ClinVar PMID:22742743
- Pitx2: ISO from ClinVar PMID:15895993
- Pafah1b1: ISO from ClinVar PMID:10441340
- Tlk2: ISO from ClinVar PMID:25741868
- Kansl1: ISO from ClinVar PMID:25741868
- Chrnb2: ISO from ClinVar PMID:26467025
- Eda: ISO from ClinVar PMID:25741868
- Col11a1: ISO from ClinVar PMID:28492532
- Actl6a: ISO from ClinVar PMID:25741868
- Fance: ISO from ClinVar PMID:25741868
- Dgkz: ISO from ClinVar PMID:28492532
- Xiap: ISO from ClinVar PMID:19398375
- Padi3: ISO from ClinVar PMID:25741868
- Fgfr3: ISO from ClinVar PMID:10053006
- Slc7a7: ISO from ClinVar PMID:12402335
- Abcb11: ISO from ClinVar PMID:10579978
- Pnkp: ISO from ClinVar PMID:25741868
- Cc2d1a: ISO from ClinVar PMID:25741868
- Actg1 (actin, gamma, cytoplasmic 1): ISO from ClinVar PMID:25741868
- Gm25541: ISO from ClinVar PMID:25741868
- Sptan1: ISO from ClinVar PMID:25741868
- Brca2 (breast cancer 2, early onset): ISO from ClinVar PMID:11802209
- Fig4 (FIG4 phosphoinositide 5-phosphatase): ISO from ClinVar PMID:25741868
- Eef1a2: ISO from ClinVar PMID:25741868
- Atm: ISO from ClinVar PMID:11298136
- Nrxn1: ISO from ClinVar PMID:25741868
- Ep300: ISO from ClinVar PMID:25741868
- Usp9x: ISO from ClinVar PMID:28492532
- Yars1: ISO from ClinVar PMID:25741868
- Atp7a: ISO from ClinVar PMID:18414213
- Smpd1: ISO from ClinVar PMID:12369017
- Ash1l (ASH1 like histone lysine methyltransferase): ISO from ClinVar PMID:25363760
- Ddx11: ISO from ClinVar PMID:25741868
- Tcf20: ISO from ClinVar PMID:25741868
- Fbn1: ISO from ClinVar PMID:21594993
- Suclg1: ISO from ClinVar PMID:25741868
- Gfap: ISO from ClinVar PMID:11138011
- Csnk2a1: ISO from ClinVar PMID:11574463
- Pigk: ISO from ClinVar PMID:25741868
- Cltc (clathrin heavy chain): ISO from ClinVar PMID:25741868
- Dhx30: ISO from ClinVar PMID:25741868
- Des: ISO from ClinVar PMID:17325244
- Ap4m1: ISO from ClinVar PMID:17576681
- Dmd: ISO from ClinVar PMID:10909857
- Lias: ISO from ClinVar PMID:17576681
- Atp7b (ATPase, copper transporting, beta polypeptide): ISO from ClinVar PMID:10453196
- Ppfia3: ISO from ClinVar PMID:25741868
- Kat6b: ISO from ClinVar PMID:22265014
- Vwf: ISO from ClinVar PMID:16985174
- Sbds (SBDS ribosome maturation factor): ISO from ClinVar PMID:12496757
- Abl1: ISO from ClinVar PMID:25741868; ISO from CTD PMID:28288113
- Alg1: ISO from ClinVar PMID:17576681
- Cln3: ISO from ClinVar PMID:28492532
- Fuca1: ISO from ClinVar PMID:10094192
- Hivep2: ISO from ClinVar PMID:12527760
- Eif2s3x: ISO from ClinVar PMID:25741868
- Npc1: ISO from ClinVar PMID:10521290
- Lrsam1: ISO from ClinVar PMID:25741868
- Fdxr (ferredoxin reductase): ISO from ClinVar PMID:25741868
- Pmp22: ISO from ClinVar PMID:10399754
- Mcf2: ISO from ClinVar PMID:25741868
- Sting1 (stimulator of interferon response cGAMP interactor 1): ISO from ClinVar PMID:25741868
- Vipas39: ISO from ClinVar PMID:20190753
- Smarca2: ISO from ClinVar PMID:22366787
- Sucla2: ISO from ClinVar PMID:25741868
- Col2a1: ISO from ClinVar PMID:17078022
- a: EXP from CTD PMID:32937126
- Mttp: ISO from ClinVar PMID:25741868
- Thoc6: ISO from ClinVar PMID:25741868
- Polr3a: ISO from ClinVar PMID:25741868
- Eif2ak2: ISO from ClinVar PMID:25741868
- Actl6b: ISO from ClinVar PMID:25741868
- Spart: ISO from ClinVar PMID:18413476
- Scn5a: ISO from ClinVar PMID:12106943
- Mdh2: ISO from ClinVar PMID:27989324
- Mefv: ISO from ClinVar PMID:10090880
- Rit1 (Ras-like without CAAX 1): ISO from ClinVar PMID:23791108
- Mpi: ISO from ClinVar PMID:25741868
- Ryr1: ISO from ClinVar PMID:25741868
- Col6a1: ISO from ClinVar PMID:20302629
- Syt1: ISO from ClinVar PMID:25741868
- Fancb: ISO from ClinVar PMID:25741868
- Acadm: ISO from ClinVar PMID:11346377
- Huwe1: ISO from ClinVar PMID:25741868
- Slc34a1: ISO from ClinVar PMID:25741868
- Pdha1: ISO from ClinVar PMID:25741868
- Cdc42: ISO from ClinVar PMID:25741868
- Slc5a1 (solute carrier family 5 (sodium/glucose cotransporter), member 1): ISO from ClinVar PMID:25741868
- Mars1: ISO from ClinVar PMID:24103465
- Pmm2: ISO from ClinVar PMID:10386614
- Slc26a3: ISO from ClinVar PMID:16199547
- Ddx3x: ISO from ClinVar PMID:22722829
- Dync1h1: ISO from ClinVar PMID:23603762
- Foxg1: ISO from ClinVar PMID:19578037
- Wwox: ISO from ClinVar PMID:25741868
- Gnas (GNAS complex locus): ISO from ClinVar PMID:25741868
- Dvl1: ISO from ClinVar PMID:25741868
- Pcdh19: ISO from ClinVar PMID:25741868
- Ercc8: ISO from ClinVar PMID:19894250
- Trit1: ISO from ClinVar PMID:25741868
- Gatad2b: ISO from ClinVar PMID:25741868
- Ift172: ISO from ClinVar PMID:25741868
- Tnfrsf1a: ISO from ClinVar PMID:25741868
- Trpm4: ISO from ClinVar PMID:21887725
- Kcna2: ISO from ClinVar PMID:28492532
- Pcgf2: ISO from ClinVar PMID:25533962
- Braf: ISO from ClinVar PMID:11313766
- Naa15: ISO from ClinVar PMID:25741868
- Spop: ISO from ClinVar PMID:25741868
- Lrp2: ISO from ClinVar PMID:25741868
- Abcc6: ISO from ClinVar PMID:11536079
- Magel2: ISO from ClinVar PMID:25741868
- Gria3: ISO from ClinVar PMID:20716669
- Atrx: ISO from ClinVar PMID:25741868
- Ldlr: ISO from ClinVar PMID:11317361
- Dnmt3a: ISO from ClinVar PMID:34315901
- Mvk: ISO from ClinVar PMID:10369261
- Syn1 (synapsin I): ISO from ClinVar PMID:25741868
- Gabrb2 (gamma-aminobutyric acid type A receptor subunit beta 2): ISO from ClinVar PMID:25741868
- Hibch: ISO from ClinVar PMID:25741868
- Abcb4: ISO from ClinVar PMID:25741868
- Pah: ISO from ClinVar PMID:10394930
- Raf1: ISO from ClinVar PMID:17603482
- Alpl: ISO from ClinVar PMID:25741868
- Gabra3: ISO from ClinVar PMID:27572814
- Igf1r: ISO from ClinVar PMID:25741868
- Kcnq5: ISO from ClinVar PMID:28492532
- Syne2: ISO from ClinVar PMID:28492532
- Ghsr: ISO from ClinVar PMID:14715843
- Ano1: ISO from ClinVar PMID:25741868
- Efl1: ISO from ClinVar PMID:25741868
- Mpo: ISO from ClinVar PMID:15108282
- Snx27: ISO from ClinVar PMID:28492532
- Acta2: ISO from ClinVar PMID:25741868
- Med12: ISO from ClinVar PMID:28492532
- Kdm1a: ISO from ClinVar PMID:25741868
- Slitrk4: ISO from ClinVar PMID:25741868
- Tmem67: ISO from ClinVar PMID:20232449
- Slc6a1: ISO from ClinVar PMID:28492532
- Fktn: ISO from ClinVar PMID:10545611
- Kcnq3: ISO from ClinVar PMID:28492532
- Puf60: ISO from ClinVar PMID:25741868
- Mybpc1: ISO from ClinVar PMID:25741868
- Clcn5: ISO from ClinVar PMID:25741868
- Zmynd11: ISO from ClinVar PMID:25217958
- Pycr1: ISO from ClinVar PMID:19648921
- Herc1: ISO from ClinVar PMID:28492532
- Hbb-b1: ISO from ClinVar PMID:14576320
- Ogt: ISO from ClinVar PMID:25741868
- Clcn3: ISO from ClinVar PMID:25741868
- Kif1a: ISO from ClinVar PMID:25741868
- Kdm3b: ISO from ClinVar PMID:25741868
- Dsp: ISO from ClinVar PMID:25741868
- Crebbp: ISO from ClinVar PMID:18414213
- Myt1l: ISO from ClinVar PMID:25741868
- Commd8: ISO from ClinVar PMID:25741868
- Arf6: ISO from ClinVar PMID:25741868
- Gbe1 (1,4-alpha-glucan branching enzyme 1): ISO from ClinVar PMID:25741868
- Rbbp5: ISO from ClinVar PMID:25741868
- Grin1 (glutamate receptor, ionotropic, NMDA1 (zeta 1)): ISO from ClinVar PMID:25741868
- Trmu: ISO from ClinVar PMID:19732863
- Hmgcs2: ISO from ClinVar PMID:25741868
- Klhl7: ISO from ClinVar PMID:17576681
- Pigq: ISO from ClinVar PMID:16199547
- Dars2: ISO from ClinVar PMID:17384640
- Ryr3: ISO from ClinVar PMID:28492532
- Isca2: ISO from ClinVar PMID:25539947
- Zbtb20: ISO from ClinVar PMID:25741868
- Atp1a3: ISO from ClinVar PMID:15260953
- Armc9: ISO from ClinVar PMID:25741868
- Kmt2b (lysine (K)-specific methyltransferase 2B): ISO from ClinVar PMID:25741868
- Rara (retinoic acid receptor, alpha): ISO from ClinVar PMID:15193451
- Gaa: ISO from ClinVar PMID:11949932
- Slc39a14: ISO from ClinVar PMID:25741868
- Vps13b (vacuolar protein sorting 13B): ISO from ClinVar PMID:15141358
- Apc: ISO from ClinVar PMID:1316610
- Dnm1l: ISO from ClinVar PMID:20696759
- Dysf: ISO from ClinVar PMID:19084402
- Ccdc186: ISO from ClinVar PMID:33259146
- Cyp17a1: ISO from ClinVar PMID:10720067
- Pus7: ISO from ClinVar PMID:25741868
- Ercc1: ISO from ClinVar PMID:25741868
- Hcfc1: ISO from ClinVar PMID:28492532
- Ghr: ISO from ClinVar PMID:1999489
- Dock8: ISO from ClinVar PMID:25741868
- Smarcal1: ISO from ClinVar PMID:25741868
- Ypel3: ISO from ClinVar PMID:25741868
- Ifih1: ISO from ClinVar PMID:25741868
- Btd: ISO from ClinVar PMID:10206677
- Son: ISO from ClinVar PMID:25741868
- Poglut1: ISO from ClinVar PMID:28492532
- Bmpr1b: ISO from ClinVar PMID:25741868
- Clcnkb: ISO from ClinVar PMID:25741868
- Champ1: ISO from ClinVar PMID:23020937
- Smarca4: ISO from ClinVar PMID:25741868
- Nalcn: ISO from ClinVar PMID:25741868
- Epg5: ISO from ClinVar PMID:25741868
- Sh3bp2 (SH3-domain binding protein 2): ISO from ClinVar PMID:28492532
- Smc1a: ISO from ClinVar PMID:17273969
- Cct6a: ISO from ClinVar PMID:25741868
- Hmgcl (3-hydroxy-3-methylglutaryl-Coenzyme A lyase): ISO from ClinVar PMID:12746442
- Man1b1: ISO from ClinVar PMID:28940310
- Nlrp3: ISO from ClinVar PMID:11687797
- Gjb2: ISO from ClinVar PMID:10204859
- Fgf10: ISO from ClinVar PMID:25741868
- Deaf1: ISO from ClinVar PMID:28492532
- Afg2a (AFG2 AAA ATPase homolog A): ISO from ClinVar PMID:25741868
- Ptpn11: ISO from ClinVar PMID:11704759
- Tert: ISO from ClinVar PMID:28492532
- Slc33a1: ISO from ClinVar PMID:32581362
- Grin2b: ISO from ClinVar PMID:25356899
- Hesx1: ISO from ClinVar PMID:19093031
- Alms1: ISO from ClinVar PMID:25741868
- Frmpd4: ISO from ClinVar PMID:25741868
- Nars1: ISO from ClinVar PMID:25741868
- Kdm5c: ISO from ClinVar PMID:25666439
- Nras: ISO from ClinVar PMID:25741868
- Kmt2a: ISO from ClinVar PMID:22795537
- Tubb3: ISO from ClinVar PMID:18414213
- Tsc2: ISO from ClinVar PMID:25741868
- Chd2: ISO from ClinVar PMID:23708187
- Dok7: ISO from ClinVar PMID:25741868
- Lmna: ISO from ClinVar PMID:12702809
- Pik3cd: ISO from ClinVar PMID:17576681
- Ebf3: ISO from ClinVar PMID:25741868
- Otc: ISO from ClinVar PMID:25741868
- Srrt: ISO from ClinVar PMID:25741868
- Cftr: ISO from ClinVar PMID:10639207
- Acads: ISO from ClinVar PMID:14506246
- Kcnj10: ISO from ClinVar PMID:24378235
- Pqbp1: ISO from ClinVar PMID:25741868
- Vars2: ISO from ClinVar PMID:12345
- Egfr: ISO from ClinVar PMID:25741868
- Cit: ISO from ClinVar PMID:25741868
- Piezo2: ISO from ClinVar PMID:24726473
- Notch2: ISO from ClinVar PMID:25741868
- Map2k2: ISO from ClinVar PMID:24033266
- Kras (Kras proto-oncogene, GTPase): ISO from ClinVar PMID:17056636
- Stk11 (serine/threonine kinase 11): ISO from ClinVar PMID:25741868
- Ptdss1 (phosphatidylserine synthase 1): ISO from ClinVar PMID:25741868
- Scnn1b: ISO from ClinVar PMID:25741868
- Mbtps2: ISO from ClinVar PMID:25741868
- Col7a1: ISO from ClinVar PMID:12787275
- Cacna1d: ISO from ClinVar PMID:28492532
- Hars1: ISO from ClinVar PMID:17576681
- Plod1: ISO from ClinVar PMID:10874315
- Pex6: ISO from ClinVar PMID:15542397
- Pnpo: ISO from ClinVar PMID:17216302
- Aars1: ISO from ClinVar PMID:25741868
- Lrrc56: ISO from ClinVar PMID:28492532
- Rab39b: ISO from ClinVar PMID:25741868
- Poc1a: ISO from ClinVar PMID:25741868
- Mapk8ip3: ISO from ClinVar PMID:25741868
- Stxbp1: ISO from ClinVar PMID:18414213
- Slc4a1: ISO from ClinVar PMID:25741868
- Dyrk1a: ISO from ClinVar PMID:25741868
- Setbp1: ISO from ClinVar PMID:21037274
- Chd7: ISO from ClinVar PMID:16155193
- Sox5: ISO from ClinVar PMID:25741868
- Mycn: ISO from ClinVar PMID:25741868
- Triobp (TRIO and F-actin binding protein): ISO from ClinVar PMID:24033266
- Ctnnb1: ISO from ClinVar PMID:25741868
- Aspm: ISO from ClinVar PMID:19028728
- Gucy2c (guanylate cyclase 2c): ISO from ClinVar PMID:25741868
- Scn3a: ISO from ClinVar PMID:28492532
- Cyp11b2: ISO from ClinVar PMID:12788848
- Prss12: ISO from ClinVar PMID:25167861
- Nipbl: ISO from ClinVar PMID:25125236
- Rac3: ISO from ClinVar PMID:25741868
- Snx14: ISO from ClinVar PMID:25439728
- Dpyd: ISO from ClinVar PMID:10071185
- Nsd2: ISO from ClinVar PMID:25741868
- Kcnt1: ISO from ClinVar PMID:25741868
- Alg2: ISO from ClinVar PMID:25741868
- Ppp2r1a: ISO from ClinVar PMID:25741868
- Kdm6a (lysine (K)-specific demethylase 6A): ISO from ClinVar PMID:23076834
- Nbas: ISO from ClinVar PMID:25741868
- Map2k1: ISO from ClinVar PMID:25741868
- G6pc1: ISO from ClinVar PMID:10094563
- Cdc45: ISO from ClinVar PMID:28492532
- Stil: ISO from ClinVar PMID:18414213
- Ighmbp2: ISO from ClinVar PMID:14681881
- Mipep: ISO from ClinVar PMID:25741868
- Msh2: ISO from ClinVar PMID:25186627
- Megf10: ISO from ClinVar PMID:25741868
- Slc16a2: ISO from ClinVar PMID:20083155
- Ggcx: ISO from ClinVar PMID:18800149
- Kmt2d: ISO from ClinVar PMID:25741868
- Kif11: ISO from ClinVar PMID:25741868
- Ankle2: ISO from ClinVar PMID:25259927
- Emd: ISO from ClinVar PMID:25741868
- Qrich1: ISO from ClinVar PMID:25741868
- Smarcb1: ISO from ClinVar PMID:18285426
- Vrk1: ISO from ClinVar PMID:19646678
- Selenon: ISO from ClinVar PMID:12192640
- Rfx7 (regulatory factor X, 7): ISO from ClinVar PMID:25741868
- Cdh23: ISO from ClinVar PMID:18429043
- Aldh18a1: ISO from ClinVar PMID:25741868
- Pten: ISO from ClinVar PMID:21828076
- Trio: ISO from ClinVar PMID:25741868
- Ncf4: ISO from ClinVar PMID:28492532
- Gria4: ISO from ClinVar PMID:25741868
- Lrba (LPS-responsive beige-like anchor): ISO from ClinVar PMID:25741868
- Pogz: ISO from ClinVar PMID:22542183
- Slc39a13: ISO from ClinVar PMID:25741868
- Srcap (Snf2-related CREBBP activator protein): ISO from ClinVar PMID:25433523
- Gnb1: ISO from ClinVar PMID:25485910
- Stat1: ISO from ClinVar PMID:25741868
- Cul7: ISO from ClinVar PMID:16142236
- Trnt1: ISO from ClinVar PMID:28492532
- Gfer: ISO from ClinVar PMID:25741868
- Surf1: ISO from ClinVar PMID:10443880
- Setd5: ISO from ClinVar PMID:25741868

Genes annotated directly: ISO from ClinVar (89):
- Cul4b (cullin 4B)
- Matr3 (matrin 3)
- mt-Atp6 (ATP synthase 6, mitochondrial)
- Adam17 (a disintegrin and metallopeptidase domain 17)
- Copb1 (coatomer protein complex, subunit beta 1)
- Sms (spermine synthase)
- Smc3 (structural maintenance of chromosomes 3)
- Clcn4 (chloride channel, voltage-sensitive 4)
- Kcnk9 (potassium channel, subfamily K, member 9)
- Lama5 (laminin, alpha 5)
- Smarca5 (SNF2 related chromatin remodeling ATPase 5)
- Eif5a (eukaryotic translation initiation factor 5A)
- Nprl3 (nitrogen permease regulator-like 3)
- Rpl10 (ribosomal protein L10)
- Rad54l2 (RAD54 like 2 (S. cerevisiae))
- Syne4 (spectrin repeat containing, nuclear envelope family member 4)
- Pparg (peroxisome proliferator activated receptor gamma)
- Cic (capicua transcriptional repressor)
- Arid1a (AT-rich interaction domain 1A)
- Ago2 (argonaute RISC catalytic subunit 2)
- Syt12 (synaptotagmin XII)
- Jag1 (jagged 1)
- Mtor (mechanistic target of rapamycin kinase)
- Erf (Ets2 repressor factor)
- Stag2 (STAG2 cohesin complex component)
- Msto1 (misato 1, mitochondrial distribution and morphology regulator)
- Grin2a (glutamate receptor, ionotropic, NMDA2A (epsilon 1))
- Usp7 (ubiquitin specific peptidase 7)
- Eef2 (eukaryotic translation elongation factor 2)
- Mettl23 (methyltransferase like 23)
- Grin2d (glutamate receptor, ionotropic, NMDA2D (epsilon 4))
- Prex2 (phosphatidylinositol-3,4,5-trisphosphate-dependent Rac exchange factor 2)
- Actb (actin, beta)
- Scn8a (sodium channel, voltage-gated, type VIII, alpha)
- Adar (adenosine deaminase, RNA-specific)
- Phip (pleckstrin homology domain interacting protein)
- Unc80 (unc-80, NALCN activator)
- Scaper (S phase cyclin A-associated protein in the ER)
- Brpf1 (bromodomain and PHD finger containing, 1)
- Shank1 (SH3 and multiple ankyrin repeat domains 1)
- Eps8 (EGFR pathway substrate 8)
- Trrap (transformation/transcription domain-associated protein)
- Rere (arginine glutamic acid dipeptide (RE) repeats)
- Cog4 (component of oligomeric golgi complex 4)
- Adnp (activity-dependent neuroprotective protein)
- Zfp668 (zinc finger protein 668)
- Pacs1 (phosphofurin acidic cluster sorting protein 1)
- Taf1 (TATA-box binding protein associated factor 1)
- Uba2 (ubiquitin-like modifier activating enzyme 2)
- Ndufa12 (NADH:ubiquinone oxidoreductase subunit A12)
- Ophn1 (oligophrenin 1)
- Gba1 (glucosylceramidase beta 1)
- Gpd1 (glycerol-3-phosphate dehydrogenase 1 (soluble))
- Phactr1 (phosphatase and actin regulator 1)
- Oxa1l (oxidase assembly 1-like)
- Hnrnpu (heterogeneous nuclear ribonucleoprotein U)
- Myh7 (myosin, heavy polypeptide 7, cardiac muscle, beta)
- Zbtb18 (zinc finger and BTB domain containing 18)
- Ppp2r5d (protein phosphatase 2, regulatory subunit B', delta)
- Las1l (LAS1-like (S. cerevisiae))
- Ctcf (CCCTC-binding factor)
- Arid2 (AT-rich interaction domain 2)
- Wasf1 (WASP family, member 1)
- Cacna1a (calcium channel, voltage-dependent, P/Q type, alpha 1A subunit)
- Yars2 (tyrosyl-tRNA synthetase 2 (mitochondrial))
- Csnk2b (casein kinase 2, beta polypeptide)
- Med13l (mediator complex subunit 13-like)
- Pmpca (peptidase (mitochondrial processing) alpha)
- Smarcd2 (SWI/SNF related BAF chromatin remodeling complex subunit D2)
- Rai1 (retinoic acid induced 1)
- Pappa2 (pappalysin 2)
- Myh9 (myosin, heavy polypeptide 9, non-muscle)
- Tubb5 (tubulin, beta 5 class I)
- Atp2b1 (ATPase, Ca++ transporting, plasma membrane 1)
- Ret (ret proto-oncogene)
- Ptprt (protein tyrosine phosphatase receptor type T)
- Nrxn3 (neurexin III)
- mt-Cytb (cytochrome b, mitochondrial)
- Bcap31 (B cell receptor associated protein 31)
- Scaf1 (SR-related CTD-associated factor 1)
- Stat3 (signal transducer and activator of transcription 3)
- Nexmif (neurite extension and migration factor)
- Itga7 (integrin alpha 7)
- Ptchd1 (patched domain containing 1)
- Prps1 (phosphoribosyl pyrophosphate synthetase 1)
- Trip12 (thyroid hormone receptor interactor 12)
- Fat4 (FAT atypical cadherin 4)
- Stag1 (STAG1 cohesin complex component)
- Polr1a (polymerase (RNA) I polypeptide A)

Further genes annotated to more specific terms (3):
- Dpp9 (dipeptidylpeptidase 9)
- Fto (FTO alpha-ketoglutarate dependent dioxygenase)
- Hras (Hras proto-oncogene, GTPase)

Identifier: DOID:9001276
Parent terms: is a Signs and Symptoms
Child terms with annotated genes: cardiofaciocutaneous syndrome (7); Growth Retardation, Developmental Delay, Coarse Facies, and Early Death (1); Immunodeficiency 111 (1)
